Transcription factor: PLAGL2 (PLAG1 like zinc finger 2)
Species: Homo sapiens
Database: ChEA3 tissue library, liver
Content: genes co-expressed with the factor in samples of this tissue

Co-expressed genes (300):
ARID3A IGF2BP1 TM9SF4 USP11 PCDHB2 HDAC2 HSP90AB1 MAPRE1 ZBED4 XPO5 NT5DC2 HIC2 PYCR1 IGF2BP2 ADNP SMARCC1 RBM12 VPS35 CMTM4 PRMT2IP DCAF7 ALDH18A1 NUCLEOLIN STK35 RBBP8NL
PAPSS1 KDM5B TGIF2 SLC39A10 KDM1A ISL2 PCDHA12 CPA2 CBX1 ADAM22 SMARCB1 SART3 SNX5 BNIP5 NOL4L TSPYL3 CHST10 TRIM71 CCNJ METTL9 SPINDOC SOX12 IWS1 IGF1R ZNF738
RAVER2 ZNF48 LRRC1 MACROH2A1 CSNK2A2 FOXK2 DDB1 RPS3A CNNM4 CABLES2 CCDC6 ABCC10 KHDRBS1 PLCXD1 SLC7A1 LRRC41 ACLY RBM15B KLHL14 ZMYND8 RPS8 EIF4G2 CARM1 SOX4 SLC25A6
LMTK3 HEATR6 RALY COPG2 TUBB2B PRDM16 CDK16 HNRNPA0 KPNB1 ZNF646 GTF3C2 LMNB2 CYP2W1 DVL2 SMARCA4 CRACD TTLL4 RBBP7 GTF3C1 XPR1 RMI2 SEPTIN9 UCP1 NCOA6 P3H1
ILF3 SINHCAF KHSRP CDT1 CENPO TMEM201 NFYA LLGL1 SOX9 PCDHA11 OSR2 CREB3L2 MIER2 OTUD3 HK2 MEX3C PCDHA10 STK24 AGAP1 QRICH1 ITM2C NCOA5 ZNF827 SCRN1 PIK3R2
HNRNPUL1 RPN2 RPL13A EIF3C DUSP15 CNOT1 RPL15 RPS2 CCAR2 BRD7 ZNF280B ARID1A DNMT3A CTNNB1 ATXN7L3 NALF2 DNASE1 USP22 FAM135A ISL1 RAVER1 HIF1AN MAGED2 CTPS2 FAR2P1
NAT10 RAD54L FOCAD NRSN2 TRIM24 ADGRL3 PRDM4 NEDD4L POLR3D ZNF711 CENPVL3 NUP93 CHD8 PRRC2A TYRO3 TMEM181 TICRR SNRNP200 ZNF607 MSH2 ITPKA POLR3A GNAS CIB2 NRBP1
SF3B3 SLC1A5 LIG3 MAGED4 MTA3 WASF2 SPMIP5 SCAF8 RABGAP1 KDM3B TPX2 RP11-350D17.3 TRIM28 BUB1B USP7 CCNE1 ZNF737 SOCS7 MARS1 EEF1G CASKIN1 SF3B2 TPD52L2 EPOP HNRNPA1
GNB1 TLX2 CTNNA1 TTYH3 PPP1R9A ZFP69B CCND2 EXOC7 GSPT1 ADNP2 MACROH2A2 FRAS1 CLDN6 XRCC6 SMPD4 PLK1 MCM3 FAM171A2 RPS6 ZCCHC3 CABIN1 CBX4 ARHGEF18 SREBF2 SLC26A2
PI4KAP2 MSH6 ZNF184 TET1 TUBB YTHDF1 NPC1 DCTN5 CADM4 SH3GL1 GTPBP1 FOXQ1 SPRING1 SAP130 CNOT6 EEF2 UHRF1 TBC1D10B EFTUD2 PPM1H CCNG2 DCAF16 PLPPR3 RALGAPB ITPR3
PTBP1 CCT4 C4orf46 UBXN7 COL11A1 ANAPC1 TMEM221 MEX3A ZNF280C DPF1 CPNE1 MANBA ARSI RPAP1 EP300 ZNF473 RABL6 RCOR2 DIDO1 PPP1R3D GOLGA2P7 SORT1 PTBP3 TGFBRAP1 ZNF280A
ROR2 ACACA GON4L SBK1 CDX1 GTF2IRD1 NOLC1 KIF5B UBE4B IFT52 MARCKS TCERG1 VAT1 IGF2R CASTOR2 BMF RAB3D RCC2 CCNK CCDC93 RPS12 RGS9BP AP3B1 IST1 SOSTDC1
